BCL11A (BCL11 transcription factor A)
Homo sapiens, ChEA3 tissue library, endocrine glands

Content: genes co-expressed with the factor in samples of this tissue

Co-expressed genes (300):
SDHAF4, BCDIN3D, SLITRK2, AMD1P4, ZNF268, ATAD3C, MITD1, QPCTL, IDO2, NR1I3, GPR85, RPL7P23, MIXL1, MTHFD2P1, SLC35E2A, RAD52, PPM1K, MARCKSL1P2, RHOXF2, TTC39C, MORN3, NOVA1, C14orf39, SPN, LRRIQ1,
ATP5F1EP2, SCIMP, PDGFA, ZNF718, DNMT3A, ZNF397, NEUROD2, IGHVII-30-43, PLAG1, GSTO2, MSR1, ANKRD1, SCLY, DOC2A, CLDN11, CRB1, RSKR, MYADML, METTL2A, AC006509.7, SHOX, PPM1N, DPP6, GTF2IP13, ZNF347,
PAN3, GFOD1, RNF152, CHST5, RP5-928E24.4, SCIN, ZNF26, LCMT2, HNRNPA1P54, LPAR4, ZFP30, GPM6A, TNFSF13B, CICP27, SLC9A4, KLHL35, ZC3H8, SIX3, PRRT2, NEUROD1, MIX23, CTC-281F24.3, FBXO43, CTD-2542C24.2, PPARGC1B,
BTN3A2, LRRC69, ATP5F1E, SCYL3, ZNF302, SP110, LHX9, NKX3-1, CCL5, NMD3, HEPACAM, CELF5, MTBP, BTBD7P1, CREG2, KLLN, YWHAQP5, CFAP299, SNX11, NCALD, SLC24A2, ARID3A, PTGR3, HEMGN, CTC-543D15.1,
AQP6, SANBR, TNNT2, CNTLN, ANKS1B, XPNPEP3, RP11-34P1.1, ERCC4, UBE2N, PGBD4, AL354828.2, ME2, FBXW12, ZNF8, TTLL7, CARMIL1, CELF4, ZC3H12D, PINLYP, BMPR1B, GMFB, ANKS3, GCM1, FGF23, BROX,
RP11-154D6.2, VRK3, LILRA5, TTLL9, C3orf70, CRX, PDZD7, EIF3EP2, P2RX5-TAX1BP3, KAT7, LYPD4, RP11-624J6.2, RP11-24B13.2, CACNA1A, ZNF876P, USP8, MSH5, KIAA1210, GP2, SLC25A48, LIPH, KCNJ3, BRIP1, MRPS23, MYO18A,
FFAR2, AC000367.1, PTAFR, ZNF688, TMBIM4, FBXO36, MED19, TRIM41, MORC2, NABP1, BPNT1, GRM3, RP11-628J14.1, CLLU1, RPSAP44, PRRG3, RP11-113I24.1, ATP5MJ, THRB, NPM1P40, RPSAP48, GFAP, RP11-354K4.1, MIDEAS, RP11-44M6.3,
LRRC37A, AL513523.1, AL513523.2, FOXP1, HS3ST1, EFNA5, DIS3L, CDIN1, GJD2, PPIL3, SLC60A1, UGT1A1, OAZ3, ZNF66, MTND1P10, B3GNT7, HAUS1, DNAI7, CMB9-22P13.1, LRTM1, RP11-38O23.4, PRXL2C, EFR3B, ZNG1E, KLHL33,
CPB1, APOOL, MARCHF6, INPP5F, ISLR2, BST1, CEP76, RPS6KA6, MPV17L, RP11-229P13.2, ZC2HC1C, RP11-473P24.2, CENPL, TCF23, GPM6B, TTYH1, RASGEF1B, DDX55, AAMDC, GPATCH11, AC016712.1, MMACHC, ZNF90, CORO2A, ZNF665,
RHD, RND2, PAQR8, FAM161A, ZNF280B, PLEKHA3, C5orf63, IQCC, MARVELD3, CALM2P2, DFFA, GFOD2, SALL4, ZNF576, LRAT, MIR9-1HG, USP27X, COMMD4, SLC60A2P1, ACOXL, EBPL, PARD6B, SOX11, CTD-2521M24.4, FAM124A,
PAEP, NIFKP4, TMC1, POLR1C, RP11-153I24.5, ARHGEF26, RP11-333E13.4, FAM221A, CHRNB4, DAAM1, RBMY2FP, NDUFA1, SHH, DDX50P1, EPN1, MYO3B, AC013262.1, SYT14, RP11-805L22.2, KCNJ15, PLEKHS1, RP11-169L17.3, RBM48, CMC2, GEMIN6,
PCDHB16, SCN3B, PPIL6, MINAR2, KLHL6, KCNMB4, SLC4A8, GPR82, FCN1, ZNF3, FAR2P3, CLVS1, SRGAP1, RPL21P135, PHACTR1, SLC2A11, TRIM72, CIAO3, MICB, SLC35B4, RPL10P3, SINHCAFP3, FGF12, RP11-804M7.1, RP4-569D19.5
